Compounds and their targets, Probes & Drugs
Organism: Homo sapiens

PD217296: EPHX2 (biochemical pActivity 7.6)
PD179424: EPHX2 (biochemical pActivity 7.62)
PD086119: EPHX2 (biochemical pActivity 7.63; cellular pActivity 7.11)
PD189945: EPHX2 (biochemical pActivity 7.72)
PD216995: EPHX2 (biochemical pActivity 7.75)
PD179436: EPHX2 (biochemical pActivity 7.77)
PD179301: EPHX2 (biochemical pActivity 7.8)
PD189940: EPHX2 (biochemical pActivity 7.8)
PD216748: EPHX2 (biochemical pActivity 7.82)
PD129714: EPHX2 (biochemical pActivity 7.85)
PD179425: EPHX2 (biochemical pActivity 7.85)
PD189469: EPHX2 (biochemical pActivity 7.85; cellular pActivity 7.75)
PD217441: EPHX2 (biochemical pActivity 7.9)
PD121306: EPHX2 (biochemical pActivity 7.91)
PD179431: EPHX2 (biochemical pActivity 7.92)
PD179552: EPHX2 (biochemical pActivity 7.92)
PD189941: EPHX2 (biochemical pActivity 7.92)
PD189464: EPHX2 (biochemical pActivity 7.92; cellular pActivity 5.22)
PD189936: EPHX2 (biochemical pActivity 7.92; cellular pActivity 5.89)
PD216801: EPHX2 (biochemical pActivity 7.9; cellular pActivity 7.01)
PD218276: EPHX2 (biochemical pActivity 8.02)
Dual FAAH/sEH-IN-1: EPHX2 (biochemical pActivity 8.02); FAAH (biochemical pActivity 8.15)
PD182829: EPHX2 (biochemical pActivity 8.04)
UC2288: EPHX2 (biochemical pActivity 8.05)
PD217955: EPHX2 (biochemical pActivity 8.09)
WAY-346419: EPHX2 (biochemical pActivity 8.1)
N-(3,3-Diphenyl-propyl)isonicotinamide: EPHX2 (biochemical pActivity 8.1)
PD187133: EPHX2 (biochemical pActivity 8.1)
PD189766: EPHX2 (biochemical pActivity 8.1)
PD189939: EPHX2 (biochemical pActivity 8.1)
PD189947: EPHX2 (biochemical pActivity 8.1)
AU1235: EPHX2 (biochemical pActivity 8.11; cellular pActivity 9.4)
N-(3,3-diphenyl-propyl)-nicotinamide: EPHX2 (biochemical pActivity 8.15); CYP2C9 (biochemical pActivity 4.52); CYP2C19 (biochemical pActivity 5.05)
PD189767: EPHX2 (biochemical pActivity 8.15); EPHX1 (biochemical pActivity 5.0)
CDU: EPHX2 (biochemical pActivity 8.15); EPHX1 (biochemical pActivity 7.0)
PD189788: EPHX2 (biochemical pActivity 8.15; cellular pActivity 8.52)
PD179433: EPHX2 (biochemical pActivity 8.18)
PD189472: EPHX2 (biochemical pActivity 8.1; cellular pActivity 7.31); KCNH2 (biochemical pActivity 5.22)
PD189773: EPHX2 (biochemical pActivity 8.1; cellular pActivity 8.1)
PD189771: EPHX2 (biochemical pActivity 8.1; cellular pActivity 8.4)
